GO term: histone H4K12 methyltransferase activity
Species: Sus scrofa
Database: Gene Ontology annotations
Description: Catalysis of the reaction: S-adenosyl-L-methionine + histone H4 L-lysine (position 12) = S-adenosyl-L-homocysteine + histone H4 N6-methyl-L-lysine (position 12). This reaction is the addition of a methyl group to the lysine residue at position 12 of the histone H4 protein.
Identifier: GO:0140984
Synonyms: histone H4 lysine 12-specific methyltransferase activity; histone H4K12 methylation; histone lysine N-methyltransferase activity (H4-K12 specific); histone methylase activity (H4-K12 specific); histone methyltransferase activity (H4-K12 specific); histone-H4K12 methyltransferase activity
Parent terms: is a protein-lysine N-methyltransferase activity; is a histone H4 methyltransferase activity
Aspect: molecular function
Evidence codes: IEA electronic annotation

Genes annotated directly (1):
- HEMK2 (HemK methyltransferase 2, ETF1 glutamine and histone H4 lysine): enables, IEA
